LINC00294
Homo sapiens, Enrichr library lncHUB lncRNA Co-Expression

Set type: genes whose expression correlates most with the named gene across public RNA-seq samples
Resource: https://amp.pharm.mssm.edu/lnchub/

Genes (100):
- ACTL6B (actin like 6B)
- ADGRA1 (adhesion G protein-coupled receptor A1)
- AMER3 (APC membrane recruitment protein 3)
- AP3B2 (adaptor related protein complex 3 subunit beta 2)
- APLP1 (amyloid beta precursor like protein 1)
- ARHGEF9 (Cdc42 guanine nucleotide exchange factor 9)
- ATL1 (atlastin GTPase 1)
- ATP1A3 (ATPase Na+/K+ transporting subunit alpha 3)
- B4GAT1 (beta-1,4-glucuronyltransferase 1)
- BEX1 (brain expressed X-linked 1)
- C14orf132 (chromosome 14 open reading frame 132)
- CALM1 (calmodulin 1)
- CAMK4 (calcium/calmodulin dependent protein kinase IV)
- CDK5R2 (cyclin dependent kinase 5 regulatory subunit 2)
- CDS2 (CDP-diacylglycerol synthase 2)
- CELF3 (CUGBP Elav-like family member 3)
- CELF4 (CUGBP Elav-like family member 4)
- CELF6 (CUGBP Elav-like family member 6)
- CEND1 (cell cycle exit and neuronal differentiation 1)
- CHRNA3 (cholinergic receptor nicotinic alpha 3 subunit)
- CHRNB2 (cholinergic receptor nicotinic beta 2 subunit)
- CNKSR2 (connector enhancer of kinase suppressor of Ras 2)
- DISP2 (dispatched RND transporter family member 2)
- DKK3 (dickkopf Wnt signaling pathway inhibitor 3)
- DUSP26 (dual specificity phosphatase 26)
- DYNC1I1 (dynein cytoplasmic 1 intermediate chain 1)
- ELAVL4 (ELAV like RNA binding protein 4)
- ENO2 (enolase 2)
- FAIM2 (Fas apoptotic inhibitory molecule 2)
- FAM219A (family with sequence similarity 219 member A)
- FRRS1L (ferric chelate reductase 1 like)
- GDI1 (GDP dissociation inhibitor 1)
- GNAO1 (G protein subunit alpha o1)
- GPRASP1 (G protein-coupled receptor associated sorting protein 1)
- HNRNPUL2-BSCL2 (HNRNPUL2-BSCL2 readthrough (NMD candidate))
- IDS (iduronate 2-sulfatase)
- INA (internexin neuronal intermediate filament protein alpha)
- JAKMIP1 (janus kinase and microtubule interacting protein 1)
- JPH4 (junctophilin 4)
- KATNAL1 (katanin catalytic subunit A1 like 1)
- KCNB1 (potassium voltage-gated channel subfamily B member 1)
- KCNQ2 (potassium voltage-gated channel subfamily Q member 2)
- KIF1A (kinesin family member 1A)
- KIFAP3 (kinesin associated protein 3)
- MADD (MAP kinase activating death domain)
- MAP1A (microtubule associated protein 1A)
- MAP6 (microtubule associated protein 6)
- MAPRE3 (microtubule associated protein RP/EB family member 3)
- MAST1 (microtubule associated serine/threonine kinase 1)
- MLLT11 (MLLT11 transcription factor 7 cofactor)
- NALCN (sodium leak channel, non-selective)
- NALF1 (NALCN channel auxiliary factor 1)
- NAP1L3 (nucleosome assembly protein 1 like 3)
- NAP1L5 (nucleosome assembly protein 1 like 5)
- NAPB (NSF attachment protein beta)
- NDRG4 (NDRG family member 4)
- NLRP1 (NLR family pyrin domain containing 1)
- NSG2 (neuronal vesicle trafficking associated 2)
- NYAP1 (neuronal tyrosine phosphorylated phosphoinositide-3-kinase adaptor 1)
- PAK3 (p21 (RAC1) activated kinase 3)
- PPP2R5B (protein phosphatase 2 regulatory subunit B'beta)
- PSD (pleckstrin and Sec7 domain containing)
- RAB3C (RAB3C, member RAS oncogene family)
- REEP2 (receptor accessory protein 2)
- RIMBP2 (RIMS binding protein 2)
- RIMS3 (regulating synaptic membrane exocytosis 3)
- RIPPLY2 (ripply transcriptional repressor 2)
- RUFY3 (RUN and FYVE domain containing 3)
- RUNDC3A (RUN domain containing 3A)
- RUSC2 (RUN and SH3 domain containing 2)
- SCAMP5 (secretory carrier membrane protein 5)
- SCN3B (sodium voltage-gated channel beta subunit 3)
- SLC22A17 (solute carrier family 22 member 17)
- SLC24A2 (solute carrier family 24 member 2)
- SLC7A14 (solute carrier family 7 member 14)
- SLC8A2 (solute carrier family 8 member A2)
- SLC8A3 (solute carrier family 8 member A3)
- SNAP91 (synaptosome associated protein 91)
- ST8SIA3 (ST8 alpha-N-acetyl-neuraminide alpha-2,8-sialyltransferase 3)
- STMN2 (stathmin 2)
- SV2A (synaptic vesicle glycoprotein 2A)
- SVOP (SV2 related protein)
- SYNJ1 (synaptojanin 1)
- SYP (synaptophysin)
- TAGLN3 (transgelin 3)
- TCEAL6 (transcription elongation factor A like 6)
- TCEAL7 (transcription elongation factor A like 7)
- TCP11L1 (t-complex 11 like 1)
- TERF2IP (TERF2 interacting protein)
- TH (tyrosine hydroxylase)
- TMEM130 (transmembrane protein 130)
- TMEM179 (transmembrane protein 179)
- TTBK2 (tau tubulin kinase 2)
- TUB (TUB bipartite transcription factor)
- UNC13A (unc-13 homolog A)
- UNC79 (unc-79 subunit of NALCN channel complex)
- UNC80 (unc-80 subunit of NALCN channel complex)
- WDR17 (WD repeat domain 17)
- YPEL4 (yippee like 4)
- ZNF25 (zinc finger protein 25)
